# melanosome

Organism: Homo sapiens
Source: Harmonizome dataset LOCATE Curated Protein Localization Annotations
Set type: cellular component
Association: protein-cellular component associations from low-throughput or high-throughput protein localization assays
Measurement: association by data aggregation

A tissue-specific, membrane-bounded cytoplasmic organelle within which melanin pigments are synthesized and stored. Melanosomes are synthesized in melanocyte cells. (Gene Ontology, GO_0042470)

Genes (44):
- ATP1A1 (ATPase Na+/K+ transporting subunit alpha 1)
- FASN (fatty acid synthase)
- YWHAZ (tyrosine 3-monooxygenase/tryptophan 5-monooxygenase activation protein zeta)
- DYNC1H1 (dynein cytoplasmic 1 heavy chain 1)
- RAB35 (RAB35, member RAS oncogene family)
- SYTL2 (synaptotagmin like 2)
- SYNGR1 (synaptogyrin 1)
- ATP6V1B2 (ATPase H+ transporting V1 subunit B2)
- YWHAB (tyrosine 3-monooxygenase/tryptophan 5-monooxygenase activation protein beta)
- GPNMB (glycoprotein nmb)
- PDIA6 (protein disulfide isomerase family A member 6)
- SERPINF1 (serpin family F member 1)
- MMP14 (matrix metallopeptidase 14)
- CCT4 (chaperonin containing TCP1 subunit 4)
- SLC3A2 (solute carrier family 3 member 2)
- SLC1A5 (solute carrier family 1 member 5)
- ATP6V1G2 (ATPase H+ transporting V1 subunit G2)
- ATP1B3 (ATPase Na+/K+ transporting subunit beta 3)
- ERP29 (endoplasmic reticulum protein 29)
- RAB27A (RAB27A, member RAS oncogene family)
- PDIA4 (protein disulfide isomerase family A member 4)
- MYH11 (myosin heavy chain 11)
- CTSD (cathepsin D)
- PRDX1 (peroxiredoxin 1)
- CANX (calnexin)
- SEC22B (SEC22 homolog B, vesicle trafficking protein)
- CTSB (cathepsin B)
- CNP (2',3'-cyclic nucleotide 3' phosphodiesterase)
- PDIA3 (protein disulfide isomerase family A member 3)
- CLTC (clathrin heavy chain)
- CALU (calumenin)
- PMEL (premelanosome protein)
- PDCD6IP (programmed cell death 6 interacting protein)
- TYRP1 (tyrosinase related protein 1)
- PPIB (peptidylprolyl isomerase B)
- STOM (stomatin)
- ANXA6 (annexin A6)
- SYPL1 (synaptophysin like 1)
- ADCY3 (adenylate cyclase 3)
- ANXA2 (annexin A2)
- CHKA (choline kinase alpha)
- GANAB (glucosidase II alpha subunit)
- CAPG (capping actin protein, gelsolin like)
- DCT (dopachrome tautomerase)

Link: http://locate.imb.uq.edu.au/searchpages/HumanGO:0042470.shtml
